Gene set: T cell signal transduction
Species: Homo sapiens
Database: Enrichr library BioPlanet 2019
Set type: genes taking part in a curated pathway
Resource: https://tripod.nih.gov/bioplanet/

Genes (83):
- PTPRC (protein tyrosine phosphatase receptor type C)
- MAPK15 (mitogen-activated protein kinase 15)
- MAP2K4 (mitogen-activated protein kinase kinase 4)
- PRKCE (protein kinase C epsilon)
- NCK1 (NCK adaptor protein 1)
- CD3G (CD3 gamma subunit of T-cell receptor complex)
- MAPK3 (mitogen-activated protein kinase 3)
- MAPK9 (mitogen-activated protein kinase 9)
- NFATC1 (nuclear factor of activated T cells 1)
- MAP2K6 (mitogen-activated protein kinase kinase 6)
- PRKCB (protein kinase C beta)
- MAPK8 (mitogen-activated protein kinase 8)
- LAT (linker for activation of T cells)
- PRKCH (protein kinase C eta)
- VAV3 (vav guanine nucleotide exchange factor 3)
- MAPK13 (mitogen-activated protein kinase 13)
- VAV1 (vav guanine nucleotide exchange factor 1)
- NFAT5 (nuclear factor of activated T cells 5)
- CSK (C-terminal Src kinase)
- CD3E (CD3 epsilon subunit of T-cell receptor complex)
- MAPK11 (mitogen-activated protein kinase 11)
- MAP2K2 (mitogen-activated protein kinase kinase 2)
- TRG (T cell receptor gamma locus)
- PRKCD (protein kinase C delta)
- PRKCG (protein kinase C gamma)
- MAP2K3 (mitogen-activated protein kinase kinase 3)
- MAP2K5 (mitogen-activated protein kinase kinase 5)
- PAdVCgp06
- NFATC2 (nuclear factor of activated T cells 2)
- PRKCQ (protein kinase C theta)
- TRA (T cell receptor alpha locus)
- MAP3K2 (mitogen-activated protein kinase kinase kinase 2)
- MAP3K1 (mitogen-activated protein kinase kinase kinase 1)
- KRAS (KRas proto-oncogene, GTPase)
- MAP2K1 (mitogen-activated protein kinase kinase 1)
- CTLA4 (cytotoxic T-lymphocyte associated protein 4)
- RASGRP1 (RAS guanyl releasing protein 1)
- PAK1 (p21 (RAC1) activated kinase 1)
- CBLC (Cbl proto-oncogene C)
- MAP3K5 (mitogen-activated protein kinase kinase kinase 5)
- NFKB2 (nuclear factor kappa B subunit 2)
- CBL (Cbl proto-oncogene)
- MAPK14 (mitogen-activated protein kinase 14)
- CBLB (Cbl proto-oncogene B)
- CD3D (CD3 delta subunit of T-cell receptor complex)
- RASGRP3 (RAS guanyl releasing protein 3)
- SOS1 (SOS Ras/Rac guanine nucleotide exchange factor 1)
- MAPK4 (mitogen-activated protein kinase 4)
- MAPK6 (mitogen-activated protein kinase 6)
- CD28 (CD28 molecule)
- ITK (IL2 inducible T cell kinase)
- PRKCI (protein kinase C iota)
- MAP3K3 (mitogen-activated protein kinase kinase kinase 3)
- RAF1 (Raf-1 proto-oncogene, serine/threonine kinase)
- HRAS (HRas proto-oncogene, GTPase)
- PPP3R1 (protein phosphatase 3 regulatory subunit B, alpha)
- NRAS (NRAS proto-oncogene, GTPase)
- NCK2 (NCK adaptor protein 2)
- PLCG1 (phospholipase C gamma 1)
- LCP2 (lymphocyte cytosolic protein 2)
- TRD (T cell receptor delta locus)
- LCK (LCK proto-oncogene, Src family tyrosine kinase)
- MAPK12 (mitogen-activated protein kinase 12)
- NFKB1 (nuclear factor kappa B subunit 1)
- GRAP2 (GRB2 related adaptor protein 2)
- LAT2 (linker for activation of T cells family member 2)
- RASGRP2 (RAS guanyl releasing protein 2)
- ZAP70 (zeta chain of T cell receptor associated protein kinase 70)
- MAPK10 (mitogen-activated protein kinase 10)
- MAPK1 (mitogen-activated protein kinase 1)
- PRKCA (protein kinase C alpha)
- GRB2 (growth factor receptor bound protein 2)
- MAPK7 (mitogen-activated protein kinase 7)
- RASGRP4 (RAS guanyl releasing protein 4)
- SOS2 (SOS Ras/Rho guanine nucleotide exchange factor 2)
- PRDX1 (peroxiredoxin 1)
- PRKCZ (protein kinase C zeta)
- VAV2 (vav guanine nucleotide exchange factor 2)
- TRB (T cell receptor beta locus)
- PPP3CA (protein phosphatase 3 catalytic subunit alpha)
- MAP3K4 (mitogen-activated protein kinase kinase kinase 4)
- NFATC4 (nuclear factor of activated T cells 4)
- NFATC3 (nuclear factor of activated T cells 3)
